Organism: Rattus norvegicus
Source: miEAA, miRWalk GO mature

microRNAs (1):
- rno-miR-181a-5p

microRNA set: GO0010226 response to lithium ion
